# angiotensin type I receptor activity

Organism: Mus musculus
Source: Gene Ontology annotations
Aspect: molecular function
Evidence codes: IBA biological aspect of ancestor; IDA direct assay; IEA electronic annotation; ISO sequence orthology; ISS sequence or structural similarity

An angiotensin receptor activity that acts via Gq-mediated activation of phospholipase C followed by phosphoinositide hydrolysis and Ca2+ signaling, and may act via additional signaling mechanisms.

Genes annotated directly (2):
- Agtr1a (angiotensin II receptor, type 1a): enables, IDA PMID:12657564; IBA; ISO; IEA
- Agtr1b (angiotensin II receptor, type 1b): enables, ISS; IBA; ISO

Identifier: GO:0001596
Synonyms: PLC-activating angiotensin receptor activity
Parent terms: is a angiotensin receptor activity
